GO term: sprouting of injured axon
Species: Drosophila melanogaster
Database: Gene Ontology annotations
Description: The process involved in sprouting of an injured axon.
Identifier: GO:0048682
Parent terms: is a developmental cell growth; is a developmental growth involved in morphogenesis; part of axon regeneration
Child terms with annotated genes: collateral sprouting of injured axon (3)
Aspect: biological process
Evidence codes: IMP mutant phenotype

Genes annotated directly (2):
- Pka-C1 (Protein kinase, cAMP-dependent, catalytic subunit 1): involved in, IMP PMID:27268300
- wnd (wallenda): involved in, IMP PMID:27268300

Further genes annotated to more specific terms (2):
bsk, kay
